sphingomyelin catabolic process
Canis lupus familiaris, Gene Ontology annotations

The chemical reactions and pathways resulting in the breakdown of sphingomyelin, N-acyl-4-sphingenyl-1-O-phosphorylcholine.

Identifier: GO:0006685
Synonyms: sphingomyelin breakdown; sphingomyelin catabolism; sphingomyelin degradation
Parent terms: is a sphingomyelin metabolic process; is a phospholipid catabolic process; is a sphingolipid catabolic process
Aspect: biological process
Evidence codes: IBA biological aspect of ancestor; IEA electronic annotation

Genes annotated directly (2):
- SMPD1 (sphingomyelin phosphodiesterase 1): involved in, IEA; IBA
- SMPD4 (sphingomyelin phosphodiesterase 4): involved in, IBA; IEA

Genes annotated directly: involved in, IEA (5):
SMPD2, SMPD3, SMPD5, SMPDL3A, SMPDL3B
